GO term: fatty acid synthase activity
Species: Danio rerio
Database: Gene Ontology annotations
Description: Catalysis of the reaction: acetyl-CoA + n malonyl-CoA + 2n NADPH + 2n H+ = long-chain fatty acid + n+1 CoA + n CO2 + 2n NADP+.
Identifier: GO:0004312
Synonyms: fatty-acid synthase activity
Parent terms: is a acyltransferase activity, transferring groups other than amino-acyl groups
Aspect: molecular function
Evidence codes: IBA biological aspect of ancestor; IEA electronic annotation

Genes annotated directly (1):
- fasn (fatty acid synthase): enables, IEA; IBA
